mitochondrial DNA metabolic process
Homo sapiens, Gene Ontology annotations

The chemical reactions and pathways involving mitochondrial DNA.

Identifier: GO:0032042
Synonyms: mitochondrial DNA metabolism; mtDNA metabolic process; mtDNA metabolism
Parent terms: is a DNA metabolic process
Child terms with annotated genes: mitochondrial DNA replication (11); mitochondrial DNA catabolic process (1); mitochondrial DNA repair (6)
Aspect: biological process
Evidence codes: IMP mutant phenotype

Genes annotated directly (2):
- PARP1 (poly(ADP-ribose) polymerase 1): acts upstream of or within, IMP PMID:25378300
- TOP3A (DNA topoisomerase III alpha): involved in, IMP PMID:29290614

Further genes annotated to more specific terms (14):
DNA2, ENDOG, LIG3, MGME1, NEURL4, POLG, POLG2, POLRMT, PRIMPOL, RNASEH1, RRM1, RRM2B, SSBP1, TWNK
